# PMC3118263__F4

Organism: Homo sapiens
Source: Harmonizome dataset PFOCR Pathway Figure Associations 2024
Set type: pathway
Association: protein-pathway associations extracted from figures in published literature
Measurement: association by literature curation

Pathway analysis links the differentially expressed gene signatures of the MED29 transduced Hs 700T and MIAPaCa-2 cells to a cellular network involved in cell cycle, cancer, and genetic disorder (Pathway Figure Optical Character Recognition, )

Genes (16):
AURKA AURKAIP1 AURKB BUB1 CCNB2 CDC25C CDCA8 CENPA FOXM1 HJURP HMMR LGALS8 NDFIP2 PTPRK PTTG1 TPX2

Study: PMC3118263
Link: https://pfocr.wikipathways.org/figures/PMC3118263__F4.html
